microRNA: hsa-miR-3652
Species: Homo sapiens
Database: DIANA-TarBase v9

Targets supported by PAR-CLIP (1303):
MYDGF, RNPS1, CKAP5, CD55, PSME1, NR1H2, CNN3, DOCK6, TMEM214, KDM5C, TNS3, CRTC2, ZFYVE26, BRD2, PPP2R5D, TYSND1, INTS1, HLA-E, ARRDC1, TCF3, FOXM1, MEX3A, MKNK2, GBF1, NDUFA6,
PRKDC, ZC3H12C, FBXO28, F2RL1, YLPM1, ZDHHC6, UBE2T, DDIT4, ENSG00000262660, RAB11FIP1, C1orf198, TNFRSF21, GSDMD, NACC1, EHD1, ELAC2, WDR76, KIF13A, SLCO4A1, ASH1L, RIN3, ATF5, FOXK2, SDC4, RTL8A,
ST14, SETD2, PRCC, DLX1, SLC5A6, MGAT2, LAD1, SCAP, PGAM5, INSR, BCL9L, SLC35F6, SCML1, CCNT2, PRRC2B, TCOF1, JUP, OAS3, EEF2, DDX24, MARS1, CNN2, EEF1G, FASN, TFRC,
DPM2, NSUN3, FBXL18, SNX3, CALCOCO2, EXOSC10, ESYT2, CACUL1, PRNP, PABPC1, FLNA, CCNI, CNOT11, MTNAP1, FAF2, PYGB, TSC22D4, BABAM1, ZYX, ASNS, GRWD1, PIGT, RACK1, NUDT21, KCNG1,
BCAR1, TIMM44, PRKD2, CAPN15, PARP2, ERH, BBC3, RNMT, GPRC5A, NCAPH2, TMEM97, KPNA4, CSE1L, SCAF1, KRT7, TXN, PEA15, MADD, TTI1, KAT6A, URB2, SLC35B2, PRR12, ERAP1, ESYT1,
E2F1, MAP4K4, NRP1, HGS, STC2, GRAMD1B, FZD8, SUPT16H, NACA, PNN, RELA, ADAM19, VEGFB, OAZ1, USP5, ITGA3, UBQLN4, POFUT1, ADNP2, PPFIBP1, LATS1, KIF5B, EMC10, SF3A1, RAD54L2,
DVL3, KHNYN, EIF3G, UBE2D2, ENSG00000260272, SNX8, CAMTA2, PPP1R10, UBAP1, POLDIP2, TGFBRAP1, CSDE1, PSMD3, ROBO1, HIPK1, CDC42SE1, ATP5F1A, RNF10, CEP170B, AZIN1, TEX2, APEX2, MCM2, PSMA3, ZDHHC8,
FLNB, PANK2, RRBP1, SRF, APP, CAMSAP1, ERGIC3, QKI, MRPL4, PSMA6, ELF4, COPA, MYC, CSNK1D, KLC2, SLC25A5, CREBBP, CPD, LETM1, DICER1, SUPT5H, PDXK, CDC25A, PHACTR4, POLE,
ACTG1, LAMP1, SH2D2A, MAP3K14, TINAGL1, SPCS1, SRPK1, EIF5A, ATP6V0B, LSM2, H2BC6, ATP13A3, FXYD5, PPP1R37, DHRS1, PCBD1, VHL, RPS28, TONSL, SRCAP, GPI, FAM168A, ZNF462, HSPD1, ZER1,
SIGMAR1, FIS1, LCN2, COL6A1, KCNK1, PPP1CC, KLHL21, CSK, MACROH2A1, GYS1, ECPAS, UTP3, LCP1, NPTN, MLX, POMGNT1, NRBP1, CC2D1A, PABPN1, SCYL2, CPNE7, BNIP3L, MYO1B, ALDH1A3, DPH1,
PICALM, SLC25A44, CTCF, COMMD2, DCP1A, NUCLEOLIN, COPS3, TRIM8, USP39, CTSD, AGFG1, PLOD3, DNM2, SEC23B, FLII, DDX6, GTF3C4, LMTK2, CTNNB1, ATP5F1D, UBXN1, ITGA2, CCT5, SEMA6B, MAML1,
LPCAT1, SDF4, SLC25A37, SRGN, RBMS2, NUFIP2, RPL29, SCYL1, UBR4, PPT1, SPATA2, NXF1, DAZAP1, WWP1, ATP1A1, HECTD1, RC3H1, SIK3, SREBF2, MICAL3, FBXO34, NF2, TCF20, ZDHHC9, WDR26,
BCORL1, NDUFS2, RSU1, BAHD1, ATG9A, FAAP20, EVI5L, SENP3, NLK, PLXND1, SEC22C, FANCG, GCH1, YRDC, MDC1, IRAK1, NIPAL3, ATP13A2, AGAP1, LMNA, ANKRD52, FAM177A1, UBA2, MED13, G3BP1,
CCNK, H2BC3, SLC10A3, NPLOC4, SLC35A4, LAMB3, ANXA6, ARFGEF3, PLPPR2, CDK6, UBALD1, TMSB10, TOMM70, TRIM26, RAB1B, DAXX, RPS14, CAP1, EIF4H, SOX9, NME1, FAM3A, RNF123, DAB2IP, AKAP12,
CNOT12, SEC61A1, MYBBP1A, LIPG, FLOT2, CLEC2D, NMT1, KXD1, PATL1, CCDC6, PLXNA1, CDK1, RPS19, YY1AP1, RPN2, NDST2, RER1, TEAD1, ADGRG1, EXT1, C8orf33, ZNF827, ZMYM3, LMLN, ZNF623,
ATIC, APOOL, CNNM4, SHROOM3, KANSL3, SOX13, MRPS16, HMGA1, SFPQ, VIRMA, KAT7, DDAH1, JAZF1, FHOD1, MT-ND2, RAI1, TMEM147, SERINC3, MYCBP, DLG5, CSNK2B, RERE, MOGS, ACP2, GSR,
DVL1, CEP250, NPAS2, PRXL2B, PCYOX1, CHD3, DRAP1, PTBP3, TMEM63B, DGAT2, PHC2, ZNF207, EGFR, CREBRF, MARK2, RNF44, BCL3, SHB, GM2A, BRPF3, COPE, SIM2, RBCK1, CCT8, RNF213,
EDC4, CDC42EP1, BHLHE41, TMEM254, BCAT2, M6PR, CXCL1, CLDN12, HSD17B10, OTUD7B, URB1, MTCL2, SPTY2D1, LSM4, MYO1E, MSL1, BCL7B, ETF1, E2F4, LAMA5, SND1, LRP5, MYCBP2, RNPEPL1, SLC6A6,
PIGS, CNPPD1, FN1, PPP1R35, TPX2, DNPEP, SLC35H1, LARP4B, MLXIP, TRIB2, RXRA, PFAS, PRPS1, MAGED2, POMGNT2, TOB2, GANAB, TPM4, JUNB, TRAPPC10, WNK1, NFIX, EPAS1, TOR2A, ACTN1,
EP300, RAB35, SIKE1, SEC61A2, HUWE1, NCOR2, GPATCH8, MTMR11, THEM6, ABCF1, FURIN, CCN1, MAPK1IP1L, TMEM132A, TSC2, ARAP3, LARP1, BOP1, BSDC1, RBBP6, DYNLL2, PHKA2, LRP8, KIAA1143, TMED9,
BIRC6, SLC4A7, TARS2, UPF1, GRPEL2, MFSD12, TMBIM6, DUSP1, LAMC2, PHLDB2, TRIP10, AAMP, GLG1, PRMT2IP, TAF8, FKBP9, MANBAL, CLPTM1, SLC29A3, ANKRD27, NR2F6, TXN2, MSMP, PDK2, SKP2,
SLC29A2, PIEZO1, CELF1, GTF3C1, LRFN3, POU2F1, NECTIN2, PROSER1, ASXL2, COX8A, WWC3, IGF2BP2, UBE2F, AK4, CRB3, PCNX3, ANKRD40, MAP2K1, ARHGAP11A, MAX, MAP3K6, PPIA, NCSTN, GRB7, PUM1,
ARCN1, NUP210, FOXJ2, IP6K1, RPLP0, DSP, ATXN2L, SAP130, CDK2, PRKACA, CTC1, RANGAP1, MTCH1, DAG1, FBXO27, LTBP3, LRCH4, KCTD13, TMEM184B, UBAP2L, KIAA0040, TXNRD1, LUC7L3, PRPF6, DPP9,
H2BC5, SLC7A5, PMPCB, TNRC6A, CDKN1A, CALR, SUCO, APOBEC3F, NARF, WBP2, KDM6B, SETD5, TMCO6, SHMT2, LSR, UQCRC1, PRRC2A, COPB1, GPR39, CDC20, ESRP2, GNB2, PRRC2C, PRKCSH, OTUB1,
NDUFB4, CCDC85C, UBXN6, PRPF8, VCL, PARD3, ZNF512B, TMEM94, ATP2B1, TMEM131, CAPRIN1, THBS1, VKORC1L1, ZMIZ1, KIAA1549, ASAP1, RHBDF2, RPL28, FER, CFLAR, PVR, VPS25, PRKAA1, POFUT4, NME1-NME2,
R3HDM4, PRPF19, MAT2A, RETREG2, YWHAH, CD276, MBP, SIPA1L1, MAP4, ACTG2, ELOVL5, IRS1, POLR1A, CCAR2, IGFBP4, NUP62, RSBN1, ZNF362, PPARD, CLUH, ETNK2, GRINA, USP40, PRDX6, ARHGEF11,
DROSHA, MBOAT7, DUSP5, UAP1, CSF3, ERN1, KDM2B, MED24, HDAC7, WDR6, GON4L, POTEE, MLLT1, TMEM60, CERS2, MRPL37, HSP90B1, TUBG1, HIF1A, STIP1, RECQL4, NIBAN2, KPNA2, SMYD5, MAP3K11,
JUND, SULF2, POM121, UBE2Z, VDR, PARP1, STK35, ZBTB7A, PSMD1, SLC7A1, ADAM15, RGL2, PSMF1, YKT6, NONO, POGZ, HELZ, ATP5PF, SIX4, PKP3, UBE2H, EPN1, WDR45B, MTRNR2L1, ZNF609,
MED20, HNRNPDL, ATP6V0A2, TXNDC5, RBFOX2, PTPRS, SEMA4B, ATP5F1B, NTAQ1, RPL8, SAT1, PBX2, AKAP13, SBNO2, CSF1, TBC1D9B, TMX4, FHIP1A, NPC2, PXDN, PTDSS2, LAPTM4A, ADD1, NSD1, TMEM54,
RDH11, RPL13, REEP3, LIMK1, SLC3A2, AHNAK, TNRC18, SH3BGRL3, TLE3, XPO5, NUDCD1, SYT16, MAZ, GNL3L, UBE2R2, MEX3C, HCFC1, PTPN1, MCMBP, METRN, OS9, BLTP2, SYNE2, TRIM38, RAD9A,
MAP3K3, SFT2D2, RAPGEF1, AHCY, PDZD8, KEAP1, WIZ, RAB20, DCAF7, POLR1G, UNG, BCAR3, SMG7, KIF3B, YWHAB, RAF1, PXN, S100A14, MAL2, TTLL12, TET3, ZNF532, BMS1, TRMT1, PPP2R3A,
PCBP4, FBN2, AREL1, ECH1, DHCR24, EZH1, TP53BP2, LCLAT1, CHD4, ZFHX4, SP1, OSBPL10, AGL, AKT3, PTPN14, CBX4, GSE1, SQSTM1, TSC22D2, PTPRF, RPAP1, COQ9, COMTD1, DYNC1H1, STT3B,
MBD6, ERBB2, NOL4L, SRPRA, PPRC1, EPB41L1, SPTAN1, HOXB9, RUNDC1, POGK, PEG10, ZNFX1, HELZ2, SLC35F2, ADGRL1, CST3, KIF18B, LDLR, SRRM2, RNF24, TAF1, SNAPC2, CHST3, CNP, ACIN1,
FHIP2B, RAB18, STX16, GNPNAT1, PTMA, EPHB4, ADNP, NUP98, SPINT1, PPP1CB, WIPI2, URM1, SETD1A, RTF2, PPP1R13L, CCNH, PHF8, DOT1L, TPCN1, GCN1, HARS1, RPUSD3, RRP9, PPP1R11, PLXNB1,
POTEI, PUF60, ZNF652, RPS23, RING1, ZFC3H1, PSMG2, UBASH3B, TROAP, SEMA4C, MAVS, PDCD6IP, STRN4, RBL2, PCNX1, SUSD6, TXNDC11, LOC128125816, DDRGK1, NFIC, SEC24C, CSNK1E, CRELD1, PDPR, INCENP,
ZHX2, KMT2C, PSMD2, PPP4R1, F11R, PSMA5, KCNN4, ITM2B, DMWD, TUBB, DTX3, SCAF4, SCARA3, SLC16A2, NME4, CNPY3, HSPA5, MBD1, ADAM8, MACF1, TMEM145, CIZ1, ILF3, PRUNE1, SGPL1,
TANC2, DESI2, TFPT, SIN3B, CPSF7, SEPTIN9, MARCKSL1, NCLN, NOTCH2, MT-CO3, LIF, HOXD9, ALAS1, DDOST, VWA8, PODXL, CCN2, FBXL6, ZNF264, ELF3, DCTN1, CPEB4, TP53I11, ZFP36L1, C1orf210,
YY1, MAPKAPK2, HNRNPL, SH3PXD2A, RPL22, BHLHE40, RAC1, HNRNPD, EPHA2, FAT1, PTPRU, SETD1B, IER3, EXOC7, CHERP, AOC3, KHSRP, JMJD1C, ZDHHC12, ANKRD33B, AP1B1, DCTN5, FBXL19, FKBP10, BRD4,
BROX, EPB41, PLCD3, SLPI, CAD, ATP6V1C1, MRPL36, TENM4, NOLC1, OGFR, MUC5B, MON2, TSKU, ATP13A1, LTBR, NHSL3, PKP1, WWC1, CDKN2A, ACADVL, HECTD4, ADCY6, SEC16A, C1orf216, PTMS,
TRIOBP, SPEN, TPP1, YTHDF1, CHMP4C, AP1M2, UBR5, DAD1, TRPC4AP, SRC, SAMD1, CASZ1, IL1B, MSX1, DCAF5, ZBTB4, KMT2D, LY6E, ABHD14B, TGOLN2, FAM120A, MYBL2, NUMB, CRABP2, GLYR1,
LMAN2, ENDOD1, PLIN3, RUSF1, TIMP2, SCAMP3, MYO10, CTTN, GRAMD1A, FYCO1, BPTF, RICTOR, PDLIM1, DIP2A, PDLIM5, COX6C, ASCC3, PDE4B, ARHGAP21, TPBG, GNB1, POLD2, HEPHL1, HAS2, DVL2,
ABCF2, MED14, DPF2, CABLES1, KHDC4, CAMK2G, LRP6, CDCP1, NDUFA2, SPTBN1, EMC1, ARF1, OR5D16, FBRS, CRTC3, RC3H2, COX10, PLEKHH3, CTXN1, RNF114, WDR5, QRICH1, FOXK1, AMOTL2, SREBF1,
MAP3K9, SLC27A4, ARFGAP1, ADAR, BMP1, GAS2L1, MCRIP2, EPB41L2, ATN1, UBE2O, BAG6, INAVA, CEBPB, TRIM25, CDC34, SF1, LRP10, PEF1, SNAP47, NAA15, CNOT3, R3HDM2, TJP1, MPRIP, ITCH,
TRIO, WRNIP1, KCTD5, CD2BP2, PKD1, SF3B2, NCOA5, CDH1, PPP2CA, NEDD4L, KIRREL1, RAVER1, NMRAL1, ZDHHC3, CDK13, CALM3, FLNC, TRIB1, SERPINH1, EIF2AK2, MTF2, KIF21B, SAMD4B, CDK11B, KAT6B,
RCE1, GPN3, ITGA5, TULP4, ARID1A, ARID1B, HYOU1, GJB3, WDR77, CYB5R3, IFI6, INTS3, NKTR, STAT2, SYNJ2BP, ZNF142, STMP1, SLC44A2, NFE2L1, SERPINB6, PPARGC1B, MAMLD1, PSMB3, INF2, RNF187,
PLEC, JAG1, FOSL1, CDC42BPB, PACS1, ST3GAL1, NKIRAS2, NOP10, NSD2, EIF1, NOL6, AKT1, HSP90AB1, RPRD1B, LRRC59, ZNF704, MTA2, DDX5, ZC3H4, VMA12, C2CD2L, SLX9, INPPL1, SMC1A, SURF4,
AHR, HSPG2, DUSP7, PALLD, CTDNEP1, HDLBP, THRA, MYEOV, PKM, NT5DC2, SMARCB1, SKI, DENND4B, SUPT6H, AGO2, UPP1, POTEJ, SPAG9, EEF1AKMT4, BLTP3B, FDPS, NCOA3, DDX41, EPHX1, DNMT1,
TSC1, GIGYF1, GAK, HSPA8, PPP6R1, HNRNPUL1, PDHX, ACTA1, LTA4H, PDPK1, PALM2AKAP2, TKT, RPN1, MAFF, KRTCAP2, PLEKHM1, DCBLD2, KPNA6, AP2A2, ANKRD17, HSPBP1, MRPS18A, SMCR8, NEURL4, RAC2,
WARS2, SMPD4, RPL3, YWHAQ, PRMT5, SNX27, RAD23B, LGALS3BP, SLC25A23, TIMM17B, FSCN1, DKC1, SNX19, AIP, LYSMD1, PDIA4, PTPA, EXD2, SCRIB, APH1A, OTUD4, PRDX2, MEF2D, KLF10, HIST2H2AA3,
QSOX1, FPGS, IRF2BP2, AMOTL1, NCAPD2, LAMA3, PITRM1, B4GALT1, HIPK2, RPL7A, FOSL2, KMT2B, ZFHX3, TRIM65, FSTL1, CBX6, MAP1B, GRB10, RBM3, CDC25B, MYH9, FOXP4, LPIN3, PIKFYVE, YEATS2,
B4GALT3, TRIM58, ZNF787, ADGRE5, DOK3, STAU1, R3HDM1, POMT1, ADM2, WIPF2, UBTF, TNPO1, OASL, SLC4A3, CDAN1, EIF4G1, HAS3, CBR1, ALG3, MAP4K5, KRT80, LIN52, TEAD2, PLXNA3, RPL18,
SACK1H, TOMM22, NUP153, PKN2, ANGEL1, UBA1, TFIP11, PLBD2, KDM3B, TTYH3, PLEKHG3, VAPB, PER1, ZDHHC7, CADM4, MEN1, ATXN7L3, AP5B1, TECR, ACE, FARP2, KDM2A, GORASP2, CENPF, TAX1BP3,
TCTN2, DUSP2, ZC3H13
